diabetic encephalopathy
Mus musculus, Rat Genome Database disease ontology annotations

A brain disease that is characterized by functional impairment of cognition, cerebral signal conduction, neurotransmission and synaptic plasticity, and underlying structural pathology associated with diabetes.

Identifier: DOID:0050850
Synonyms: diabetic encephalopathies
Parent terms: is a Diabetes Complications; is a brain disease
Evidence codes: IDA direct assay; IMP mutant phenotype; ISO sequence orthology

Genes annotated directly (8):
- Dusp1 (dual specificity phosphatase 1): ISO PMID:17601561
- App (amyloid beta precursor protein): treatment, ISO PMID:28885995
- Ngf (nerve growth factor): treatment, IDA PMID:23528019; IMP PMID:32681844
- Ngfr (nerve growth factor receptor (TNFR superfamily, member 16)): treatment, ISO PMID:23528019
- Ager (advanced glycosylation end product-specific receptor): treatment, ISO PMID:23529380; ISO PMID:24291733
- Gsk3b (glycogen synthase kinase 3 beta): treatment, ISO PMID:26970304
- Pparg (peroxisome proliferator activated receptor gamma): treatment, ISO PMID:24291733
- Ide (insulin degrading enzyme): ISO PMID:27306699
